Gene set: protein hydroxylation (GO:0018126)
Species: Drosophila melanogaster
Database: FlyEnrichr library GO Biological Process GeneRIF
Set type: genes linked to the term through PubMed papers that mention both

Genes (11):
192347 3355018 Cyp6a8 Cyp6g1 mld Nos phtm sima spo spok Trhn
